Disease: syndromic X-linked intellectual disability Lubs type
Species: Danio rerio
Database: Alliance of Genome Resources disease annotations
Description: A syndromic X-linked intellectual disability characterized by moderate to profound intellectual disability, infantile hypotonia, mild dysmorphic features, poor speech development, autistic features, seizures, progressive spasticity, and recurrent infections in males that has material basis in duplication or triplication of the MECP2 gene on chromosome Xq28.
Identifier: DOID:0060799
Synonyms: Lubs X-linked mental retardation syndrome; MECP2 duplication syndrome; MRXSL; syndromic X-linked intellectual developmental disorder, Lubs type; syndromic X-linked mental retardation, Lubs type; trisomy Xq28
Parent terms: is a syndromic X-linked intellectual disability; is a chromosomal duplication syndrome; is a gene duplication disease
Evidence codes: IEA electronic annotation

Associated genes (1):
- mecp2 (methyl CpG binding protein 2): implicated via orthology, IEA based on MECP2 (Hsa)
